negative regulation of protein localization to nucleus
Candida dubliniensis CD36, Gene Ontology annotations

Any process that stops, prevents or reduces the frequency, rate or extent of protein localization to nucleus.

Identifier: GO:1900181
Synonyms: down regulation of protein localisation to nucleus; down regulation of protein localization in cell nucleus; down regulation of protein localization in nucleus; down regulation of protein localization to nucleus; down-regulation of protein localisation to nucleus; down-regulation of protein localization in cell nucleus
Parent terms: is a regulation of protein localization to nucleus; is a negative regulation of protein localization
Regulates: negatively regulates protein localization to nucleus
Aspect: biological process
Evidence codes: IEA electronic annotation

Genes annotated directly (1):
- RCK2 (serine/threonine protein kinase): acts upstream of or within, IEA
